Curated Gene Ontology annotations of one organism
Evidence codes: EXP inferred from experiment; IDA direct assay; IEP expression pattern; IMP mutant phenotype; IPI physical interaction; ISS sequence or structural similarity; NAS non-traceable author statement; ND no data; TAS traceable author statement

ATP hydrolysis activity (molecular function, GO:0016887)
- P49871 (Actin, muscle): enables, ISS

chitin synthase activity (molecular function, GO:0004100)
- Q530Z6 (chitin synthase): enables, IDA PMID:19576988

chloride ion binding (molecular function, GO:0031404)
- O44249 (Phenoloxidase subunit 1): enables, ISS
- ppo (Phenoloxidase subunit 2): enables, ISS

cis-stilbene-oxide hydrolase activity (molecular function, GO:0033961)
- Q25489 (Juvenile hormone epoxide hydrolase): enables, ISS

copper ion binding (molecular function, GO:0005507)
- O44249: enables, ISS
- ppo: enables, ISS

diuretic hormone activity (molecular function, GO:0008613)
- P21819 (Diuretic hormone 1): enables, IDA PMID:16594029

molecular_function (molecular function, GO:0003674)
- Q25513 (27 kDa hemolymph glycoprotein): enables, ND

neuropeptide hormone activity (molecular function, GO:0005184)
- CCAP (Cardioactive peptide): enables, IDA PMID:3925062
- P42559 (Allatostatin): enables, IDA PMID:1946359
- P21786 (Allatotropin): enables, TAS PMID:8774701

pattern recognition receptor activity (molecular function, GO:0038187)
- Q8ISB6 (Beta-1,3-glucan-binding protein 2): enables, IDA PMID:14976985
- Q9NJ98 (Beta-1,3-glucan-binding protein 1): enables, IDA PMID:10713054

protein binding (molecular function, GO:0005515)
- Q8MZK3 (Cadherin domain-containing protein): enables, IPI with UniProtKB:P0A371 PMID:17724346
- Q4ZHV6 (Beta amyloid protein-like protein): enables, IPI with UniProtKB:P53359 (occurs in growth cone; occurs in cell body; occurs in synapse; occurs in plasma membrane; occurs in axon) PMID:23761911
- P53359 (Guanine nucleotide-binding protein G(o) subunit alpha): enables, IPI with UniProtKB:Q4ZHV6 (occurs in growth cone; occurs in cell body; occurs in synapse; occurs in plasma membrane; occurs in axon) PMID:23761911

tyrosinase activity (molecular function, GO:0004503)
- O44249: enables, TAS PMID:9474780
- ppo: enables, TAS PMID:7644492

apical plasma membrane (cellular component, GO:0016324)
- Q25532 (V-type proton ATPase subunit G): located in, EXP PMID:8626552

cellular_component (cellular component, GO:0005575)
- Q25513: is active in, ND

endoplasmic reticulum membrane (cellular component, GO:0005789)
- Q25489: located in, ISS

extracellular region (cellular component, GO:0005576)
- P24858 (Diuretic hormone 2): located in, EXP PMID:1764106
- P21819: located in, IDA PMID:16594029
- O44249: located in, IDA PMID:10436935; located in, EXP PMID:9474780
- Q8ISB6: located in, IDA PMID:14976985
- CCAP: located in, IDA PMID:3925062
- ppo: located in, IDA PMID:10436935; located in, EXP PMID:9474780
- B0FHH8 (MD-2-related lipid-recognition protein): located in, EXP PMID:18343500
- Q86RS3 (Putative defense protein Hdd11-like): located in, ISS
- P31398 (Hemolin): located in, IDA PMID:16731347
- P21786: located in, IDA PMID:17839751
- Q9NJ98: located in, IDA PMID:10713054

membrane (cellular component, GO:0016020)
- Q530Z6: located in, IDA PMID:19576988

mitochondrial inner membrane (cellular component, GO:0005743)
- COVA (Cytochrome c oxidase subunit 5A, mitochondrial): located in, ISS

biological_process (biological process, GO:0008150)
- Q25513: involved in, ND

body fluid secretion (biological process, GO:0007589)
- P21819: involved in, IDA PMID:16594029

cell surface pattern recognition receptor signaling pathway (biological process, GO:0002752)
- Q8ISB6: involved in, IDA PMID:14976985
- Q9NJ98: involved in, IDA PMID:10713054

chitin biosynthetic process (biological process, GO:0006031)
- Q530Z6: involved in, IDA (occurs in FBbt:00005383) PMID:19576988

defense response (biological process, GO:0006952)
- O44249: involved in, NAS PMID:9474780
- ppo: involved in, TAS PMID:7644492

defense response to Gram-negative bacterium (biological process, GO:0050829)
- Q86MA1 (Moricin): involved in, IDA PMID:18265434; involved in, IDA PMID:14728663
- P31398: involved in, IMP PMID:16731347

defense response to Gram-positive bacterium (biological process, GO:0050830)
- Q86MA1: involved in, IDA PMID:18265434

defense response to protozoan (biological process, GO:0042832)
- Q86RS3: involved in, ISS

immune response (biological process, GO:0006955)
- P31398: involved in, IMP PMID:16731347

melanin biosynthetic process from tyrosine (biological process, GO:0006583)
- O44249: involved in, TAS PMID:7644492
- ppo: involved in, TAS PMID:7644492

negative regulation of juvenile hormone biosynthetic process (biological process, GO:0045968)
- P42559: involved in, IDA PMID:1946359

negative regulation of monoatomic ion transport (biological process, GO:0043271)
- P21786: involved in, IDA PMID:9787126

neuropeptide signaling pathway (biological process, GO:0007218)
- P42559: involved in, TAS PMID:1946359
- P21786: involved in, TAS PMID:8774701

positive regulation of heart contraction (biological process, GO:0045823)
- CCAP: involved in, IDA PMID:3925062

positive regulation of juvenile hormone biosynthetic process (biological process, GO:0045969)
- P21786: involved in, TAS PMID:8774701

positive regulation of melanization defense response (biological process, GO:0035008)
- O44249: involved in, IDA PMID:16291091
- ppo: involved in, NAS PMID:16291091

regulation of heart rate (biological process, GO:0002027)
- P21786: involved in, IDA PMID:7964382

regulation of innate immune response (biological process, GO:0045088)
- Q8ISB6: involved in, IDA PMID:14976985
- Q9NJ98: involved in, IDA PMID:10713054

response to bacterium (biological process, GO:0009617)
- Q86MA1: involved in, IEP PMID:12706633; involved in, IEP PMID:14728663; involved in, IEP PMID:18265434
- P14754 (Alaserpin): involved in, IEP PMID:14728663
- P31398: involved in, IEP PMID:12706633; involved in, IEP PMID:14728663; involved in, IEP PMID:16731347

Organism: Manduca sexta
